Organism: Homo sapiens
Source: Harmonizome dataset CCLE Cell Line Gene Mutation Profiles
Set type: cell line
Association: gene-cell line associations by mutation of gene in cell line
Measurement: gene mutation by hybrid capture sequencing

Genes (102):
PPP3R1, RPS6KB1, COL1A1, PRKCA, AAK1, NEK3, MECOM, NUDT11, TEC, RIOK3, NFIA, ABI1, FBN2, CLTCL1, STARD3, TMPO, HIF1A, ADAM12, BCL7A, AKAP9, CCNE1, CACNB2, EIF4B, EDN1, TRPM7,
FN1, CREB3L2, MAF, PAX3, EPHA7, ABCC3, DACH1, LASP1, STK25, SACS, NPR1, GLI3, FLT4, NR1H2, NCAM1, EHBP1, DNAH8, LATS2, GUCY2C, ILK, MAML3, C1QTNF12, TMEM123, FOXP1, AKAP12,
NEK11, TNK2, TTN, FLT1, OMD, PRKAA2, AURKC, STK31, TRAF2, PIK3C2A, MYD88, ADGRG4, TP53, TP63, STRADA, MAML2, VEGFC, ETV1, MYO3A, MYC, TLK1, CDK11B, ARHGDIB, GRIA3, CARD10,
MAP3K14, TRPS1, NCOA3, SIX4, RECQL4, MAP2K1, CTBP2, PIK3C2G, PRKDC, CSF3R, SCYL2, SLC45A3, PRKCB, CNTN6, NPM1, ALPK1, OBSCN, ABL2, ERC1, INPP5D, ADAM28, KLK7, CCND3, MAP3K1, MAP3K20,
LRP1, WRN

Set: A4FUK
